# uniplex complex

Organism: Rattus norvegicus
Source: Gene Ontology annotations
Aspect: cellular component
Evidence codes: IBA biological aspect of ancestor; IEA electronic annotation; ISO sequence orthology; ISS sequence or structural similarity

A calcium channel complex in the mitochondrial inner membrane capable of highly-selective calcium channel activity. Its components include the EF-hand-containing proteins mitochondrial calcium uptake 1 (MICU1) and MICU2, the pore-forming subunit mitochondrial calcium uniporter (MCU) and its paralog MCUb, and the MCU regulator EMRE.

Genes annotated directly (6):
- Micu1 (mitochondrial calcium uptake 1): part of, ISS; IBA; ISO
- Micu3 (mitochondrial calcium uptake 3): part of, IBA
- Mcu (mitochondrial calcium uniporter): part of, IBA; IEA; ISO
- Mcub (mitochondrial calcium uniporter dominant negative subunit beta): part of, IBA; IEA; ISO
- ENSRNOG00000066493: part of, IEA
- Micu2 (mitochondrial calcium uptake 2): part of, ISS; IBA; ISO

Identifier: GO:1990246
Synonyms: mitochondrial uniporter complex; mitochondrial uniporter holocomplex
Parent terms: is a calcium channel complex; is a inner mitochondrial membrane protein complex
